isotype switching
Rattus norvegicus, Gene Ontology annotations

The switching of activated B cells from IgM biosynthesis to biosynthesis of other isotypes of immunoglobulin, accomplished through a recombination process involving an intrachromosomal deletion involving switch regions that reside 5' of each constant region gene segment in the immunoglobulin heavy chain locus.

Identifier: GO:0045190
Synonyms: class switch recombination; class switching; isotype switch recombination
Parent terms: is a somatic recombination of immunoglobulin genes involved in immune response; is a B cell activation involved in immune response
Child terms with annotated genes: isotype switching to IgA isotypes (1); isotype switching to IgG isotypes (1)
Aspect: biological process
Evidence codes: IBA biological aspect of ancestor; IEA electronic annotation; ISO sequence orthology; ISS sequence or structural similarity

Genes annotated directly (11):
- Aicda (activation-induced cytidine deaminase): acts upstream of or within, ISO | involved in, ISO
- Batf (basic leucine zipper ATF-like transcription factor): involved in, ISS; IEA; ISO
- Cd40lg (CD40 ligand): involved in, ISO
- Exosc3 (exosome component 3): involved in, IEA; ISO
- Exosc6 (exosome component 6): involved in, IEA; ISO
- Nbn (nibrin): involved in, ISS; ISO
- Nfkbiz (NFKB inhibitor zeta): involved in, IEA; ISO
- Pcyt1a (phosphate cytidylyltransferase 1A, choline): involved in, ISS; IEA; ISO
- Rnf168 (ring finger protein 168): involved in, ISS; ISO
- Rnf8 (ring finger protein 8): involved in, ISS; ISO
- Sanbr (SANT and BTB domain regulator of CSR): involved in, ISS; IBA; IEA; ISO

Genes annotated directly: acts upstream of or within, ISO (9):
Ung Lig4 Mlh1 Xrcc4 Swap70 Ercc1 Exo1 Msh6 Msh2

Further genes annotated to more specific terms (2):
- Ccr6 (C-C motif chemokine receptor 6)
- Hspd1 (heat shock protein family D (Hsp60) member 1)
